# PMC6128439 F6

Organism: Homo sapiens
Source: Enrichr library PFOCR Pathways 2023
Set type: genes read from a pathway figure of a published paper
Resource: https://pfocr.wikipathways.org/

Genes (13):
RS1, RPS6, PDK1, PC, PCX, INSR, ULK1, ATG13, MTOR, EIF4E, TSC1, ELF3, RHEB

Study: PMC6128439
